Relations of Homo sapiens RCN1 in curated interaction databases, through Pathway Commons

RCN1 interacts with AAR2 (BioGRID) [PMID 28515276]; AATK (IntAct/BioGRID) [PMID 25852190]; ACE2 (BioGRID) [PMID 34709727]; AHCY (IntAct) [PMID 28877994]; AKAP1 (BioGRID) [PMID 34079125]; AMBRA1 (BioGRID) [PMID 30166453]; ANPEP (BioGRID) [PMID 34709727]; ARAF (IntAct/BioGRID) [PMID 25852190, 29777862]; ARHGAP22 (IntAct/BioGRID) [PMID 32203420]; ARHGAP36 (BioGRID) [PMID 32203420]; ARHGAP39 (BioGRID) [PMID 32203420]; ARHGEF15 (BioGRID) [PMID 32203420]; ARMC6 (IntAct/BioGRID) [PMID 26496610]; ASB8 (BioGRID) [PMID 21988832]; ASPH (IntAct/BioGRID) [PMID 32296183]; ASPM (IntAct/BioGRID) [PMID 26496610]; ATF7IP2 (IntAct/BioGRID) [PMID 30021884]; ATPAF2 (IntAct/BioGRID) [PMID 32296183]; ATXN1 (IntAct/BioGRID/HPRD) [PMID 16713569, 32814053]; AXL (IntAct/BioGRID) [PMID 35384245]; B2M (IntAct) [PMID 28169297]; BAG6 (IntAct) [PMID 32814053]; BAP1 (BioGRID) [PMID 35446349]; BCAR1 (IntAct) [PMID 28007913]; BET1 (IntAct/BioGRID) [PMID 29568061].
RCN1 interacts with BMI1 (BioGRID) [PMID 24457600]; BRD1 (BioGRID) [PMID 31753913]; BRD4 (BioGRID) [PMID 30554943]; BSG (BioGRID) [PMID 34709727]; BTF3 (BioGRID) [PMID 33644029]; C11orf58 (BioGRID) [PMID 22939629]; CALR (BioGRID) [PMID 26344197]; CALR3 (BioGRID) [PMID 31056421, 34079125]; CALU (BioGRID) [PMID 34079125]; CANX (BioGRID) [PMID 26344197]; CBX1 (IntAct/BioGRID) [PMID 20360068]; CCAR1 (BioGRID) [PMID 26344197]; CCDC88A (IntAct/BioGRID) [PMID 26496610]; CCNF (BioGRID) [PMID 36114006]; CD74 (IntAct/BioGRID) [PMID 30833792]; CDC25B (BioGRID) [PMID 27432908]; CEP250 (BioGRID) [PMID 23443559]; CEP76 (BioGRID) [PMID 23443559]; CETN3 (IntAct/BioGRID) [PMID 32296183]; CFTR (IntAct/BioGRID) [PMID 17110338, 26618866, 36012204]; CHMP4A (BioGRID) [PMID 22863883]; CHMP4C (BioGRID) [PMID 31586073]; CIT (BioGRID) [PMID 31586073]; CLEC4D (BioGRID) [PMID 34709727]; CLEC4E (BioGRID) [PMID 34709727].
RCN1 interacts with CLGN (BioGRID) [PMID 26344197]; COL1A1 (IntAct) [PMID 26848503]; COPA (BioGRID) [PMID 35271311]; COPB2 (BioGRID) [PMID 35271311]; COPE (BioGRID) [PMID 35271311]; COPG2 (BioGRID) [PMID 35271311]; COPS5 (BioGRID) [PMID 35831314]; COPZ1 (BioGRID) [PMID 35271311]; CTSB (BioGRID) [PMID 34709727]; CTSL (BioGRID) [PMID 34709727]; CTSS (BioGRID) [PMID 34709727]; CTTN (IntAct) [PMID 28877994]; CUL3 (IntAct/BioGRID) [PMID 21145461]; CUL4A (BioGRID) [PMID 32235678]; CUL7 (BioGRID) [PMID 24711643]; CYC1 (BioGRID) [PMID 26344197]; DCAF11 (IntAct/BioGRID) [PMID 32296183]; DLGAP5 (IntAct/BioGRID) [PMID 30021884]; DNAJB11 (BioGRID) [PMID 33957083]; DNAJB12 (BioGRID) [PMID 33957083]; DNAJB13 (BioGRID) [PMID 33957083]; DNAJB6 (IntAct) [PMID 32814053]; DNAJB9 (BioGRID) [PMID 33957083]; DNAJC10 (BioGRID) [PMID 33957083]; DNAJC11 (BioGRID) [PMID 33957083].
RCN1 interacts with DNAJC3 (BioGRID) [PMID 33957083]; DNAJC30 (BioGRID) [PMID 33957083]; DOT1L (BioGRID) [PMID 35850772]; DPP4 (BioGRID) [PMID 34709727]; DUSP19 (BioGRID) [PMID 28675297]; DUSP21 (BioGRID) [PMID 27432908]; DYRK4 (IntAct/BioGRID) [PMID 23602568]; EFEMP1 (BioGRID) [PMID 27777122]; EFHC1 (IntAct/BioGRID) [PMID 32296183]; EFHD2 (BioGRID) [PMID 22863883]; EGFL6 (BioGRID) [PMID 33961781]; EGFL7 (BioGRID) [PMID 33961781]; ENKD1 (IntAct/BioGRID) [PMID 32296183]; ENO1 (BioGRID) [PMID 26344197]; ENO2 (BioGRID) [PMID 22863883]; EP300 (BioGRID) [PMID 33742100]; EPB41L2 (BioGRID) [PMID 35831314]; EPHA10 (IntAct/BioGRID) [PMID 35384245]; ERBB2 (IntAct/BioGRID) [PMID 35384245]; ERN2 (IntAct/BioGRID) [PMID 32707033]; EZR (BioGRID) [PMID 26344197]; FAM110A (IntAct/BioGRID) [PMID 32296183]; FAM20C (BioGRID) [PMID 32149426]; FBXL12 (BioGRID) [PMID 26124079]; FBXW7 (BioGRID) [PMID 33658012].
RCN1 interacts with FURIN (BioGRID) [PMID 34709727]; GADD45G (IntAct/BioGRID) [PMID 32296183]; GET3 (IntAct) [PMID 32296183]; GFUS (BioGRID) [PMID 22863883]; GLRX3 (BioGRID) [PMID 22863883]; GMPS (BioGRID) [PMID 22863883]; GNB1L (BioGRID) [PMID 26186194]; GTPBP3 (IntAct) [PMID 32296183]; GTSE1 (IntAct/BioGRID) [PMID 26496610]; HAUS2 (BioGRID) [PMID 23443559]; HDAC11 (IntAct/BioGRID) [PMID 23752268]; HIPK4 (BioGRID) [PMID 23602568]; HMGCS1 (BioGRID) [PMID 35271311]; HNRNPLL (IntAct/BioGRID) [PMID 26186194, 28514442, 33961781]; HP1BP3 (BioGRID) [PMID 35831314]; HSD17B10 (BioGRID) [PMID 26344197]; HSP90B1 (BioGRID) [PMID 26344197]; HSPA12B (BioGRID) [PMID 33957083]; HSPA4L (BioGRID) [PMID 26344197]; HSPA5 (IntAct/BioGRID) [PMID 24189400, 33957083]; HSPE1 (BioGRID) [PMID 26344197]; HTRA2 (IntAct/BioGRID) [PMID 31617661]; HTT (IntAct) [PMID 32814053]; IDH1 (BioGRID) [PMID 22863883]; IFITM3 (BioGRID) [PMID 34709727].
RCN1 interacts with IGF1R (IntAct/BioGRID) [PMID 35384245]; ILF2 (BioGRID) [PMID 22939629]; ILF3 (BioGRID) [PMID 22939629]; ILK (IntAct/BioGRID) [PMID 25852190]; IMMP1L (IntAct/BioGRID) [PMID 31617661]; IMMP2L (IntAct/BioGRID) [PMID 31617661]; IPO9 (BioGRID) [PMID 26344197]; IRAK1 (IntAct/BioGRID) [PMID 25852190]; IRS4 (IntAct/BioGRID) [PMID 25036637]; ITFG1 (BioGRID) [PMID 25437307]; JAK2 (IntAct/BioGRID) [PMID 25852190]; KLF11 (IntAct) [PMID 32814053]; KLF8 (IntAct/BioGRID) [PMID 35140242]; KPNA1 (BioGRID) [PMID 35831314]; LCA5 (IntAct/BioGRID) [PMID 26638075]; LGALS3 (BioGRID) [PMID 35831314]; LIMK2 (IntAct/BioGRID) [PMID 25852190]; LIN28A (IntAct) [PMID 34816099]; LMO1 (IntAct/BioGRID) [PMID 32296183]; LMO2 (IntAct/BioGRID) [PMID 32296183]; LMO3 (IntAct/BioGRID) [PMID 32296183]; LMO4 (IntAct/BioGRID) [PMID 32296183]; LOXL2 (BioGRID) [PMID 31409639]; LRFN1 (BioGRID) [PMID 26186194]; LRRC59 (BioGRID) [PMID 34079125].
RCN1 interacts with LTV1 (BioGRID) [PMID 22939629]; MACROH2A1 (BioGRID) [PMID 35831314]; MAP2K1 (IntAct/BioGRID) [PMID 31980649]; MAPT (IntAct) [PMID 35063084]; MATR3 (IntAct/BioGRID) [PMID 26496610]; MET (IntAct/BioGRID) [PMID 35384245]; METTL22 (BioGRID) [PMID 24140279]; MIIP (IntAct/BioGRID) [PMID 30021884]; MLF1 (IntAct) [PMID 25036637]; MOV10 (BioGRID) [PMID 22658674]; MSN (BioGRID) [PMID 26344197]; MTM1 (BioGRID) [PMID 27432908, 28675297]; MYC (IntAct/BioGRID) [PMID 21150319, 35013218, 36424410]; MYL6 (BioGRID) [PMID 26344197]; MYO15B (BioGRID) [PMID 32296183]; MYO18A (IntAct/BioGRID) [PMID 26186194, 28514442]; MYO9B (IntAct/BioGRID) [PMID 30021884]; NACA2 (BioGRID) [PMID 26344197]; NAPA (IntAct) [PMID 28877994]; NAPG (IntAct) [PMID 28877994]; NCL (BioGRID) [PMID 22939629]; NDST2 (BioGRID) [PMID 26186194]; NIPSNAP2 (BioGRID) [PMID 31536960]; NOS2 (BioGRID) [PMID 23438482]; NRBP1 (IntAct/BioGRID) [PMID 32707033].
RCN1 interacts with NRP1 (BioGRID) [PMID 34709727]; NXF1 (BioGRID) [PMID 22658674]; OFD1 (IntAct/BioGRID) [PMID 26638075]; P2RY6 (IntAct/BioGRID) [PMID 30833792]; P4HB (BioGRID) [PMID 26344197]; PACSIN2 (BioGRID) [PMID 35831314]; PCSK9 (BioGRID) [PMID 23085658]; PDIA4 (BioGRID) [PMID 34079125]; PHGDH (IntAct) [PMID 28877994]; PLEKHA7 (IntAct) [PMID 28877994]; PODN (BioGRID) [PMID 33961781]; PPEF2 (IntAct/BioGRID) [PMID 27880917]; PPIL3 (BioGRID) [PMID 22939629]; PPP1R9A (IntAct/BioGRID) [PMID 28514442]; PPP6C (BioGRID) [PMID 27684187]; PRKN (BioGRID) [PMID 35509820]; PTEN (BioGRID) [PMID 31685992]; PTGES3 (BioGRID) [PMID 26344197]; PTPN22 (BioGRID) [PMID 27432908]; PTRH1 (IntAct/BioGRID) [PMID 26186194, 28514442, 33961781]; RAB9A (IntAct/BioGRID) [PMID 29568061]; RAD18 (BioGRID) [PMID 27377895]; RBM39 (BioGRID) [PMID 28302793]; RBX1 (BioGRID) [PMID 30349055]; RCHY1 (BioGRID) [PMID 34091597].
RCN1 interacts with RDX (BioGRID) [PMID 26344197]; RNF2 (BioGRID) [PMID 24457600]; RNF41 (IntAct/BioGRID) [PMID 26186194, 28514442, 33961781]; RPGRIP1L (IntAct/BioGRID) [PMID 26638075]; RPN1 (IntAct) [PMID 28877994]; RPN2 (BioGRID) [PMID 26344197]; RPRD1B (IntAct) [PMID 28877994]; RPSA (IntAct) [PMID 28877994]; RRBP1 (IntAct) [PMID 28877994]; RRP1B (IntAct) [PMID 19710015]; RSPRY1 (IntAct) [PMID 28877994]; SAFB (IntAct) [PMID 28877994]; SAR1B (BioGRID) [PMID 35271311]; SDC4 (IntAct) [PMID 28877994]; SEC13 (IntAct) [PMID 28877994]; SEC23A (IntAct/BioGRID) [PMID 22939629, 28877994]; SEC23B (IntAct) [PMID 28877994]; SEC24C (IntAct) [PMID 28877994]; SEC61B (BioGRID) [PMID 34079125]; SEH1L (IntAct) [PMID 28877994]; SEMA7A (IntAct) [PMID 28877994]; SEPHS1 (IntAct) [PMID 28877994]; SEPTIN2 (IntAct) [PMID 28877994]; SEPTIN7 (IntAct) [PMID 28877994]; SERPINH1 (IntAct) [PMID 28877994].
RCN1 interacts with SET (IntAct) [PMID 28877994]; SETD1A (IntAct) [PMID 28877994]; SF1 (IntAct) [PMID 28877994]; SFPQ (IntAct) [PMID 28877994]; SGF29 (IntAct) [PMID 28877994]; SGTA (IntAct/BioGRID) [PMID 28877994, 32296183]; SGTB (IntAct/BioGRID) [PMID 32296183]; SH3GL1 (IntAct) [PMID 28877994]; SH3KBP1 (IntAct) [PMID 28877994]; SHKBP1 (IntAct) [PMID 28877994]; SIPA1L3 (IntAct) [PMID 28877994]; SLBP (IntAct) [PMID 28877994]; SLC16A11 (IntAct) [PMID 28666119]; SLC25A3 (BioGRID) [PMID 26344197]; SMARCA5 (BioGRID) [PMID 35831314]; SMARCB1 (IntAct) [PMID 30108113]; SMN1 (IntAct) [PMID 28877994]; SMN2 (IntAct) [PMID 28877994]; SMTN (IntAct) [PMID 28877994]; SNCA (IntAct/BioGRID) [PMID 31980649]; SNRNP70 (IntAct) [PMID 28877994]; SNW1 (IntAct) [PMID 28877994]; SNX9 (IntAct) [PMID 28877994]; SORBS1 (IntAct) [PMID 28877994]; SORBS2 (IntAct) [PMID 28877994].
RCN1 interacts with SP100 (BioGRID) [PMID 31753913]; SPECC1L (IntAct/BioGRID) [PMID 26186194, 28514442, 33961781]; SPINT1 (IntAct) [PMID 28877994]; SPRED1 (IntAct) [PMID 32814053]; SPTAN1 (IntAct) [PMID 28877994]; SPTBN1 (IntAct) [PMID 28877994]; SQSTM1 (IntAct) [PMID 28877994]; SRC (IntAct) [PMID 28877994]; SRRM2 (IntAct) [PMID 28877994]; SRRT (IntAct) [PMID 28877994]; SRXN1 (BioGRID) [PMID 22939629]; SSH1 (BioGRID) [PMID 28675297]; SSR1 (IntAct) [PMID 28877994]; SSX2IP (IntAct/BioGRID) [PMID 26638075]; STK32C (IntAct/BioGRID) [PMID 32707033]; STK38L (IntAct) [PMID 30108113]; STOML2 (IntAct) [PMID 28877994]; STON2 (IntAct) [PMID 28877994]; SULT1A1 (BioGRID) [PMID 22939629]; SUOX (IntAct) [PMID 32296183]; SUZ12 (BioGRID) [PMID 24457600]; SYDE2 (IntAct/BioGRID) [PMID 30021884]; SYNE3 (BioGRID) [PMID 34079125]; TCTN1 (IntAct/BioGRID) [PMID 26638075]; TCTN3 (IntAct/BioGRID) [PMID 26638075].
RCN1 interacts with TES (BioGRID) [PMID 28378594]; TFRC (BioGRID) [PMID 34709727]; TGOLN2 (IntAct/BioGRID) [PMID 29568061, 35696571]; TMED2 (BioGRID) [PMID 35271311]; TMEM106B (BioGRID) [PMID 33545068]; TMPRSS11B (BioGRID) [PMID 34709727]; TMPRSS2 (BioGRID) [PMID 34709727]; TMPRSS4 (BioGRID) [PMID 34709727]; TOM1L2 (BioGRID) [PMID 22939629]; TOP3B (BioGRID) [PMID 34709727]; TPR (BioGRID) [PMID 35831314]; TRIM14 (BioGRID) [PMID 29053956]; TRIM33 (BioGRID) [PMID 31753913]; TRIM67 (BioGRID) [PMID 36215168]; TUBA1B (BioGRID) [PMID 22939629]; TUBA1C (IntAct/BioGRID) [PMID 26496610]; TUBB4B (BioGRID) [PMID 35831314]; UFM1 (BioGRID) [PMID 22939629]; USP47 (BioGRID) [PMID 35831314]; VAPA (BioGRID) [PMID 34079125]; VCP (BioGRID) [PMID 26344197]; VIRMA (BioGRID) [PMID 29507755]; VMA21 (BioGRID) [PMID 20360068]; VWA1 (IntAct/BioGRID) [PMID 26186194, 28514442, 33961781]; WDR45B (IntAct/BioGRID) [PMID 26186194, 28514442, 33961781].
RCN1 interacts with WRNIP1 (BioGRID) [PMID 35831314]; XRCC3 (IntAct/BioGRID) [PMID 26496610]; YIPF5 (BioGRID) [PMID 35271311]; ZNF410 (IntAct/BioGRID) [PMID 32296183]; ZRANB1 (BioGRID) [PMID 35944360]; ZWINT (IntAct/BioGRID) [PMID 20360068]; ZYX (BioGRID) [PMID 22939629].